Gene set: Oligoastrocytoma
Species: Homo sapiens
Database: Enrichr library Rare Diseases AutoRIF ARCHS4 Predictions
Set type: genes associated with a disease
Resource: https://amp.pharm.mssm.edu/geneshot/

Genes (200):
ABCC1, ABL1, ACAP3, ACIN1, AKT1, ALDH4A1, ANAPC2, ANKRD52, AP1B1, AP3D1, APH1A, APP, ARFGAP1, ARHGAP35, ARHGEF10L, ARHGEF11, ARHGEF2, ARL8A, ATN1, ATRN, ATXN2L, ATXN7L3, B4GALT5, BAG6, BCAR1,
BLTP2, BTBD2, C1QL1, CADM4, CAPRIN1, CARM1, CCAR2, CD276, CD81, CDC42BPB, CENPB, CHD4, CHERP, CHMP4B, CLIC4, CLIP2, CLPTM1, CMTR1, CNOT1, CPSF7, CTNNA1, CYFIP1, DAG1, DDB1, DDR1,
DENND5A, DOT1L, DVL3, DYNC1H1, EEF2, EIF4G1, EPB41L2, ERF, EXOC7, FADS2, FAM168A, FAM168B, FBXL19, FMNL2, FSCN1, FUBP3, FUS, GAA, GALNT2, GANAB, GATAD2A, GCN1, GLUD1, GLYR1, GNA12,
GNB1, GPR107, GRINA, GTF2I, GTF2IP4, GTF3C1, HCFC1, HDLBP, HIRA, HNRNPL, HNRNPU, HNRNPUL1, HNRNPUL2, HTT, HUWE1, ILF3, INCENP, INF2, INPPL1, INTS1, IPO7, KDM3B, KDM5C, KHSRP, LAMP1,
LARP1, LLGL1, LMNB1, LMNB2, LRIG1, LRP1, LSS, MAPKAPK2, MEGF8, MINK1, MLEC, MOGS, MTSS2, MYO9B, NACC1, NACC2, NAGLU, NCOR2, NDST1, NECTIN2, NELFB, NFE2L1, NLGN2, NOMO1, NOP9,
NUCB1, NUMA1, PCDHGC3, PFKFB3, PHRF1, PLCG1, PLEKHM2, PLXNB2, PLXNB3, POLR2A, PRKCSH, PRKDC, PRPF8, PRR12, PRRC2A, PRRC2B, PSMD3, PTBP1, PTMS, PTPN11, PTPN23, PTPRS, QKI, RAB35, RAD23B,
RCC2, RPTOR, SBF1, SCAF1, SCRIB, SDF4, SEC16A, SEC61A1, SELENON, SENP3, SEPTIN2, SEPTIN9, SH3PXD2B, SKI, SLC12A4, SLC39A7, SLC4A2, SMARCD1, SMG5, SNRNP200, SOX8, SPTAN1, SPTBN1, SRCAP, SREBF2,
SRRM2, STRN4, SUPT6H, TAOK2, TBC1D9B, TCF3, TIMP2, TJP2, TMEM63B, TNPO2, TNS3, TRIM28, TRIO, TRRAP, TTYH3, U2AF2, UBA1, UBR4, UPF1, USP5, VAV2, YKT6, ZBTB12, ZC3H7B, ZDHHC5
